# ZNF430 (zinc finger protein 430)

Organism: Homo sapiens
Source: ChEA3 tissue library, ovary
Content: genes co-expressed with the factor in samples of this tissue

Co-expressed genes (300):
ZNF431, ZNF708, ZNF738, ZSCAN30, POC1B, SEC14L3, ALG11, SLC37A3, OR2Q1P, AC016712.1, AC005086.1, PEX2, RHD, RP11-382D8.5, SCOC, ABRA, CTC-454I21.3, MTND5P17, ZKSCAN3, SAG, ZNF570, NEGR1, ANAPC10, CLN5, FXYD4,
ZNF626, RP11-638I8.1, RP11-44F14.1, TMEM213, VRK3, MTND5P18, RP11-83A24.1, ZBTB8A, IFI27, PCDHA4, ZNF506, PPIL6, ZC3H8, LRTOMT, CTC-209L16.1, MTND1P20, CD69, TMEM209, MTND6P22, APOBEC3A, MTND1P2, DNAJA1P5, PSMB9, TOR1AIP2, ZNF253,
ZNF585B, ENY2, RAB2B, MORC4, RNASE11, COMMD10, SUGT1, HMHB1, ZNF16, PSMC1P4, ZNF426, ZNF573, HBP1, EIF4E, MAGEB4, TINF2, RP11-359P18.6, RP11-402P6.5, RP1-106C24.1, MTND5P14, MTND5P31, PDLIM1P1, B3GNT7, SIGLEC27P, CUBNP2,
SLC16A1P1, RPL23AP62, SELENOW, RP11-76H14.2, L2HGDH, OR7D2, PARD6B, ZNF100, OR7E46P, ZNF66, RP11-374I15.1, ZFYVE9P1, ZBTB43, PRNT, RP11-333E13.2, MTND4P27, ZC3H11D, MTCO1P43, RP11-428P16.2, ATP5PDP2, RP11-857B24.3, RHOQP3, RP11-296O14.2, CTD-2012B7.1, STK33,
RP11-511I11.2, ANKRD26P4, AC009541.1, RFPL4AP6, MGST2, ZNF714, AGGF1P10, ARAFP2, FABP3, AP4S1, BLOC1S6, NTMT2, RP11-1149M3.2, ZNF527, KLKP1, CFAP68, GRAMD4P1, KB-226F1.5, RP11-288G3.3, RP11-478C6.5, SLC12A5, DCUN1D1, TRIM64EP, RP11-177N22.2, CLK4,
RP11-288G3.4, IGFL4, ADAM6, AC008072.1, MIPOL1, DTWD1, BPNT1, WDPCP, PIGP, TMEM67, LACTB2, ETFRF1, ZNF823, SENP5, GABPB2, SLC30A7, MRPL42, ART1, SPRYD4, SERTAD4BP, PSME2, NEK11, NUP42, FAM221A, IGKV1D-22,
ZNF665, TMCC1P1, MTPAP, OPHN1, GSTK1, MRPL13, HSH2D, CCL20, AFG1L, AGR3, RPL21P106, PLAAT2, PSMB8, IGHV1-17, SNUPN, OR5E1P, ASB3, ZNF136, RP11-478B11.2, ZNF493, METTL2B, DCUN1D3, KLK13, HINFP, YIPF6,
TAF12, NTRK3, OTUD4P1, XRCC6P4, RPAP2, RP11-745H7.1, RP11-134E15.1, ZNF471, YPEL5, RP11-885L14.1, IFT22, XRCC2, C1D, NUPR1, ZNF490, DMAC2L, TOR1AIP1, EMP2, ODF2L, KCNK6, TIMM21, AHCYP3, COX7A1, MAP3K13, RRP15,
RBM48, SDHAF4, CALCRL, MTO1, CRYZL1, ADAMTS4, LYRM2, CTTNBP2NL, CXCL17, PSME2P2, ADAMTSL3, RP11-44D5.1, DPPA4, IFITM1, KLF7P1, RP11-566K19.12, THAP6, HMGN2P4, EFNA1, LDHBP3, DCP1A, PRSS37, FRMD4B, PRUNE2, ARHGEF35,
IQCK, RP11-1J11.1, TMEM45A, ZNF382, APOOL, DNTTIP2, ATP6V1G1, SSTR2, PSMD9, STRN3, RP11-831H9.11, RP11-226E21.4, TBC1D8B, ELOC, POU5F1P5, CRCP, THUMPD1, ZNF674, RARS2, ING3, LMBRD1, PRKAG3, EFCAB11, BIK, ZNF571,
RBM7, FAHD2P1, ZBTB25, NDUFC1, TMEM212, RAB33B, ZNF829, ZNF701, DDN, IGHVII-30-43, TMEM50B, IGKV1OR9-1, NAPB, RP11-25D10.2, ZNF737, CCDC122, ZNF267, RP11-97C18.1, ABRAXAS1, YIPF4, ZNF429, ZNF766, CFAP92, AMN1, TRIM69,
ZNF681, XIRP1, TCEANC2, NUDT19, TANK, CTB-102L5.4, NUDCD2, CEP41, RP11-35D5.4, APOL4, MTRFR, SRA1, DYNLT3, PCGF7P, RO60, MAGT1, LNX1, ZNF7, CICP8, RP1L1, DIRC3, NOM1, GLUD1P4, HNRNPA1P54, ZNF440
